Gene list: SRPK1
Species: Homo sapiens
Database: Harmonizome dataset NURSA Protein-Protein Interactions
Description: SRSF protein kinase 1. This gene encodes a serine/arginine protein kinase specific for the SR (serine/arginine-rich domain) family of splicing factors. The protein localizes to the nucleus and the cytoplasm. It is thought to play a role in regulation of both constitutive and alternative splicing by regulating intracellular localization of splicing factors. Alternative splicing of this gene results in multiple transcript variants. Additional alternatively spliced transcript variants have been described for this gene, but their full length nature have not been determined.[provided by RefSeq, Jul 2010] (NCBI Entrez Gene Database, 6732)
Link: http://www.ncbi.nlm.nih.gov/gene/6732
Set type: interacting protein
Association: protein-protein associations by co-occurrence of proteins in complexes recovered using IP-MS
Measurement: protein complex by immuno-precipitation followed by mass spectrometry

Genes (2):
- H1-2 (H1.2 linker histone, cluster member)
- CBLL1 (Cbl proto-oncogene like 1)
